Factor: Sin3A
Organism: Drosophila melanogaster
Source: GTRD 18.06
Method: at least one ChIP-seq meta-cluster of the factor in the promoter, -1000 to +100 bp from the transcription start site

Bound genes (1751):
CG10674, CG33932, INPP5E, Trx2, CG12909, CG9933, Hs6st, CG1344, mRpS17, drongo, MTF-1, CG31516, Cont, pad, Polr1D, CG10343, Glg1, Rcd2, CG45088, Mpcp2, XNP, CG33228, sturkopf, Lpt, CG6695,
Trmt6, UQCR-C2, CG6650, CG8298, nbs, asf1, COX8, Rab26, CG9344, CG12081, sima, TppII, Aef1, CG7506, Ndc80, FBgn0021818, Septin1, Gmd, sol, CG34150, CG17127, DnaJ-60, fmt, Mau2, ssp3,
CG11396, tweek, endos, CG3662, CG10731, CG1513, WRNexo, CG4338, PIG-Wb, Xxylt, asRNA:CR46005, pre-mod(mdg4)-AB, GXIVsPLA2, Rilpl, l(3)psg2, Hat1, CG3638, RpL34b, CG14230, CG13599, CG2924, ATbp, CG10576, IntS12, CG8323,
mir-308, pug, CLIP-190, CG10445, SH3PX1, CycB3, CG2691, Dlip2, snoRNA:Me28S-C2645b, CG4332, hts, CG5013, CG5359, brat, atos, Fim, Kat60, CG17681, AP-2alpha, timeout, lectin-22C, Bin1, defl, boi, chm,
CG6610, FBgn0052226, Der-1, FBgn0264751, kra, prd1, Nrg, CG10336, Klp10A, Taf7, Brf, koi, Srrm1, sra, CG14561, RhoBTB, CG7766, Plap, Set8, cort, Galphai, CG11504, Daxx, CycD, CG32772,
RNaseZ, bves, Noa36, mip40, CG7600, slgA, CG13667, MAPk-Ak2, mir-303, CG17834, AspRS, Not1, ena, CG42455, Swip-1, CG15701, Acbp1, Gbeta76C, CG2218, TM9SF3, Ptp10D, CG17162, dob, loj, AnxB9,
Trf2, Lac, CG5273, CG3548, TAF1C-like, Hmu, Ttd14, CG6791, Tbcd, Cul3, CtsL1, CG13295, Rhau, dx, mi, Mks1, z, MFS15, CG8526, E(Pc), unc-119, CHOp24, Drak, mia, snoRNA:Psi28S-2562,
Aduk, SNRPG, inaE, Rrp46, alpha-Man-Ib, FBgn0053199, mahj, car, spoon, Vps26, CG5885, Dus2, Brd8, Pde11, Cf2, Ip259, mRpL11, Tsp42Ed, ko, Srp9, CSN6, FBgn0263740, CG8043, qm, CG31220,
mei-S332, DPCoAC, BI-1, snoRNA:229, mTerf3, Dlc90F, CG5569, mad2, Nak, anchor, eIF2Bepsilon, CG9752, Sin3A, eIF3m, Ku80, Dab, CG11755, CG7772, CR33222, CG3163, Madm, Sec13, Tmep, twin, Scgbeta,
Sac1, PTP-ER, janA, pns, UGP, CG42724, AdipoR, mld, CG12948, Ns1, Rtel1, Nup205, CG10904, CG13850, CG9304, Ype, CG42497, atl, CG15601, frc, Mob4, CG3071, DNAlig1, B4, Ripalpha,
l(3)73Ah, Lerp, CG15514, lili, CG17328, Elp1, CG10738, cno, CG4972, Pka-R1, hop, CG33672, CG2321, CG6724, CG4942, CG3808, aux, Socs36E, Serinc, Amph, Mbs, CG15120, ctp, Rca1, Klp67A,
trc, Smyd5, TfIIA-S, Krn, PIG-Z, lok, CG2701, opm, IntS4, CG6051, jvl, Patj, CG2003, CG9135, wts, CG3500, Npc1a, Ge-1, Mondo, CG8950, Hsp68, S, CG6674, Abi, aurA,
CG2818, CG30389, CG7382, Cbp20, pre-mod(mdg4)-E, Bre1, Usp16-45, CG15743, Kmn2, Polr2F, cni, CG5149, RpS19a, hpo, CG9839, CG15445, CG4611, htt, Ns3, STUB1, CG16972, Mitofilin, step, heix, Sry-alpha,
Root, IntS6, Eip63E, Akt, Plod, CG14312, ntc, PSMG1, FBgn0086047, CG14043, Sirt4, CG12384, twf, ICA69, ari-2, snoRNA:U49:66Da, Noc3, PIG-A, CG42371, CG12659, COX6B, bigmax, lds, HDAC4, Oatp30B,
mthl2, CtsF, Dpy-30L1, twr, Kdm3, SF2, sgg, Sry-beta, lncRNA:CR46257, Cul4, CG43739, Phm, Etl1, Fsn, CG1965, CG42380, HisCl1, Irbp18, Secp43, mio, eIF1A, Lasp, ND-B8, CG11593, CG9215,
FBgn0022772, CG30496, cl, CG6191, CG7065, CG31122, Nipsnap, CG9776, SdhA, mh, FBgn0030294, CG3223, sbr, TTLL12, hng2, CG9107, unc, NELF-B, Pfrx, tefu, CG17574, Psf2, NC2alpha, RpL23, CG3847,
rux, Cisd2, CG5355, COX7B, Cp190, CG7332, Sec61gamma, sofe, Pglym78, Enoph, Zdhhc8, CG32856, Pgant35A, CG5746, CG7997, Neb-cGP, muskelin, CG5104, simj, gukh, Fbxo42, CG5290, Tpst, SMC1, CG31922,
Galphaq, Elp4, Cp110, CG6961, Nt5a, Ssu72, Psn, Tpt, Socs16D, Nup154, CG7148, SNF4Agamma, RnrS, pbl, Polr2A, Nopp140, snRNP-U1-C, Arf6, CG15386, Alh, CG11127, Sting, stx, Vps4, CG17271,
ATPsynF, jb, conv, CG8839, Pgi, Hyls1, FBgn0037010, CG2246, alc, Stat92E, Spase22-23, fl(2)d, asRNA:CR44989, CR43158, CG2972, Chi, RpS6, CG8097, Hydr1, CG32221, CG10353, Ndfip, Ssrp, CG30020, g,
l(3)76BDm, CG42568, Rtnl2, Mtmr6, Pat1, Ppcdc, Axs, KrT95D, CG5823, squ, CenG1A, temp, Liprin-beta, CG7536, CG12702, zpg, Ctr9, CG5339, rtv, mir-9384, CG6565, CtsL4, Rpt6, Mettl5, Kr-h2,
CG13339, SelG, Tmf, RpS8, Mapmodulin, Membrin, CG15387, mib1, dre4, IFT52, Jarid2, Jwa, IntS8, CG11170, eEF5, slim, Idh3b, alph, ND-13A, Pex19, CG1662, CG6712, CG11882, Paf-AHalpha, FBgn0015393,
SerT, Fibp, CG4364, flw, Cpes, CG6983, CG34163, Sec8, stc, Ube4B, Spn, Sgt1, MICU1, EMC1, Fem-1, CG9154, CG11523, Rpn6, ND-B18, CG13484, RpS27, cactin, Vha100-2, Atg3, nSMase,
Nmda1, ksh, Ciz1, pit, Orai, Bdp1, UbcE2H, CG8507, Tbc1d15-17, CG1103, ebi, Nrx-IV, CG6951, mask, CG7692, Pex1, mRpS30, Tlk, CG1116, BthD, dom, CG15912, lncRNA:CR45632, eEF1gamma, CG2116,
CG6144, CG15561, snoRNA:gcl-a, e(y)3, csw, CG3626, Su(dx), ATPsynE, CG12024, row, mars, fax, CG30156, pre-mod(mdg4)-Y, p24-1, Syx1A, RpL18, CG7379, RpS26, fwd, CG14435, Glys, Vps39, asRNA:CR45257, mbf1,
scramb1, DCP1, sktl, CG5116, CG17068, Nedd4, Dpm1, Vha16-1, dop, MICU3, Svip, RpL7A, pasi2, Atac3, syd, CG4612, tok, Tom7, Ufl1, fand, Uba2, bbc, TTLL4B, CG3281, Ravus,
RN-tre, osi, CG7453, unk, RhoGEF3, MED6, Creld, CG42526, asRNA:CR44982, raskol, vir, RpL28, CG18809, TMEM216, Ube3a, mir-9380, CSN7, ubl, CG32075, crp, Syx6, CG44286, RpLP2, CG46311, asRNA:CR42254,
CG8399, Dlish, CaBP1, CG8064, ssh, Nup43, par-6, CDK2AP1, crok, sun, qtc, Naa80, Srp68, CG42391, RpL14, l(2)k05819, lmgA, PolQ, fs(1)h, hng1, dsh, dUTPase, asRNA:CR45305, CG10516, lqfR,
CG3337, Srp19, CG34164, CCT4, Ada3, Nemp, CG7987, Zif, Rcd5, Arms, Fkbp39, NFAT, Ythdc1, Dgp-1, Oga, geminin, jagn, Nt5c, mRpL3, Brms1, Mhcl, mkg-p, Uhg8, Atg13, neur,
phtf, Sgf11, pre-mod(mdg4)-V, CG4119, Pi3K68D, alpha-Man-Ia, Trap1, CG6729, Vamp7, Usp10, vsg, HisRS, Egm, CG12213, mir-982, CG1529, Nmt, CG10286, sds22, CG1416, CG5180, Brca2, Agpat4, CG11200, Tango10,
CG32147, gudu, Trs23, Ptpmeg, snoRNA:Psi18S-1295, Opbp, CG18659, Clic, CG1671, Ino80, CG33792, Rm62, Nup214, CG6324, CG13185, Atg2, asRNA:CR45925, CG11723, mtd, alphaSnap, ana3, CG8031, Sema2a, asRNA:CR44960, Phs,
Spc105R, CG13625, Pmi, CG7706, sl, CG3534, CG3085, Rme-8, CG15525, CG42379, CG2909, CG17065, eIF3l, CG4036, Sms, CG3634, ScsbetaA, dj-1beta, RhoU, baz, Txl, CG42788, snoRNA:Or-aca2, c12.2, AP-1-2beta,
CG46280, Msp300, S6KL, CG14645, Akap200, CG1360, asRNA:CR45008, CG34133, lmgB, NANS, Usp2, CG4686, Klp31E, Pc, CG10151, Hgsnat, Vrp1, indra, Ifrd1, CG6073, pzg, fln, Lrr47, CG33995, CG5439,
Tgi, Atxn7, CG34288, mRpL23, Golgin104, pll, NaPi-III, CG34231, AP-1gamma, Corin, CG7115, CG15099, Bem46, achi, Dis3, asRNA:CR44019, CG8834, Roc2, CG14200, JhI-21, CG43954, Gale, IKKbeta, Patsas, Mcm5,
AMPdeam, skd, CG11999, Daao1, Cchl, a6, snoRNA:U49:66Db, CG9467, CG9281, mod(mdg4), CG6511, Hrb98DE, CG13784, scny, Tsp26A, PolrMT, CG5916, CG14414, Rabex-5, Ppat-Dpck, Coq9, Taf6, Srp14, BRWD3, Rop,
Pp1-87B, ck, Pep, vnc, Tim10, Rrp5, COX5B, Nubp2, CG10137, Cdc50, pre-mod(mdg4)-AE, Ogg1, RhoGAP68F, CNBP, asl, sncRNA:CR43603, CG12016, alphaTub84D, ave, solo, CG44001, CG3631, IntS3, CG9875, CG3618,
Prosalpha6, mRpL34, CG18259, RpL7, CG13501, CG14339, HP1c, CG17002, Gga, trio, PIG-C, Cox17, CG10274, Aldh-III, CG5776, CG13001, CG13630, CG8089, Vps2, l(3)05822, Sf3a2, nudC, CG9044, CG14834, CG12341,
ZAP3, tmod, Sou, Nup62, CG42258, LRR, CG3792, Pi3K21B, CG15160, EMC6, shg, Graf, wap, snoRNA:Psi28S-1175a, CG12093, FBgn0038421, Rbf2, ATPsyndelta, CG17977, WASp, CG7544, BCL7-like, CG14971, CG9004, Fs(2)Ket,
l(2)k10201, crc, hpRNA:CR18854, Tcs3, CG8173, ReepA, CG5445, Rtnl1, Gem2, RpS16, CG3038, Ctl2, CG8188, CG4610, CG1275, gcl, mthl1, Gk2, kug, Mt2, l(1)G0004, CycA, Zip99C, Jupiter, CG17746,
tacc, msb1l, cyst, CG13151, Drp1, FBgn0263755, Vps50, CG9849, Ras64B, RIC-3, EloB, CG2906, asRNA:CR43898, CG6454, mRpS10, Lrrk, CG31041, CG12974, FBgn0265193, Pp4-19C, Ppt1, RabX1, SmE, mRpS21, CG9992,
CkIalpha, CG1492, pod1, Nnf1a, CG6204, CG11617, SmD1, tank, promL, Syx18, MAN1, gammaCOP, CG6153, mys, Lnpk, CG10053, mRpL2, CG45069, asp, Art8, mdy, CG6195, Nup153, vas, PIG-B,
Rh4, mdu, colt, CG8613, CG5114, ast, Ets97D, SCCRO4, Glo1, CG4080, CG3907, JIL-1, cv, da, Ubc4, crol, CG10098, CG13192, GC1, RpL18A, SamDC, Tpc1, rictor, bcn92, snoRNA:Me28S-G2173,
pre-mod(mdg4)-U, Mms19, GPHR, IntS10, PolA1, sowah, ras, MCTS1, CG42588, CG7656, HERC2, rb, Tsp39D, snoRNA:Or-CD11b, Pgls, Ziz, CG9727, CG34376, sced, Vps36, I-2, spn-B, PIG-T, pico, Ent1,
Snp, CG3652, Rrp1, CG3065, CG13605, barc, dmrt93B, Piezo, aurB, bys, siz, ZnT86D, Nmnat, Vps52, rpk, rgr, CG10802, bic, FBgn0032361, Rbp1-like, noi, cuff, Dredd, sfl, Dp,
CG4911, Tomosyn, Alp1, Las, CG7044, CG12698, Lsm12a, Mvk, Mrm2, Rab7, drk, hppy, Pdss2, ND-MWFE, TfIIA-L, CG32176, tej, Art3, SdhC, Ypel, GCC185, CG11362, CG7376, Pal1, loco,
CG2182, TfIIEalpha, CG45101, Ddrgk1, RpS20, spi, fs(1)Yb, CG10581, fy, Smox, CG30394, Unc50, CG1582, Psf3, CG10898, Clc, Arl8, c12.1, Polr2E, janB, Targ3, CG6426, ND-B17, CG9784, foi,
pre-mod(mdg4)-C, rin, gro, Csp, CG12576, Phf7, Bro, Arp10, nst, CG5504, lncRNA:CR43144, arr, CG8281, snoRNA:Me28S-C2645a, FBgn0036125, CG9667, IFT57, CalpA, Skp2, CG10804, DIP2, CstF64, dia, Abp1, Dpm3,
betaCOP, CG9674, Spindly, Ent2, puml, Sf3a1, Tnpo, Tbc1d22, CG42488, Psf1, su(f), Nelf-E, lncRNA:CR46119, Su(z)12, CG32202, Rim2, Deaf1, CG8176, CG34308, Elp5, CG33635, Sik3, Syx17, CG10376, CG7220,
eag, Brr2, CG31224, vret, Tsp42Ee, CG12084, tRNA:Leu-TAA-2-1, CASK, ppk29, CG46281, aPKC, asRNA:CR45612, CG42699, Myt1, Atg9, Rpn13, Trf4-1, CG5199, CG1307, cert, Crag, Prp16, Cyfip, ckn, norpA,
EMC2A, CG9114, CG8155, CG32263, CG4598, Nse1, CG42306, CG8765, Pdp, CG9951, Cds, Pka-C1, CG7218, PTPMT1, Su(var)3-7, CG10565, CG9166, CG31650, CG32022, spag, qkr58E-2, Alg9, Ercc1, Max, Non1,
yem, Ubc10, Epp, Nup93-1, Hr96, CG43867, daed, Su(var)3-3, kel, KLHL18, trx, dos, FBgn0028974, CG9257, udd, msl-1, mir-995, Usp14, Vav, Dg, RpL8, ArfGAP1, vap, Hou, msn,
CG8788, Rpn5, sau, Tim8, hyx, lncRNA:CR44986, RpS23, P5cr-2, CG7484, CCT2, CG7222, U4-U6-60K, Syx16, PRAS40, lig, Vps8, CG11807, EMC5, CG11964, CG7879, CG31957, eIF4G2, vimar, CG14223, CG33203,
park, RpL6, Ice1, muc, lbk, lncRNA:CR45463, Ugt36A1, CG15533, CG11444, OXA1L, beta'COP, Miga, Diap1, tRNA:Trp-CCA-2-4, Ssadh, CG11050, RpL37A, tea, Rbfox1, cav, Fpgs1, RpL37-1, CG1598, Rok, CG7564,
Trc8, CG1161, Rab5, grp, gammaTub23C, CG33096, UQCR-14, CG2698, CG9302, asRNA:CR45895, Mettl3, Chd1, mRpL33, Pli, Exo84, Pask, Dpm2, mRpL47, lncRNA:CR44556, CG9577, CG2186, Fib, ATPsynCF6, Hsc70-4, Vps60,
CG15011, CG3008, sick, MED25, Pex3, CG34132, CG12945, wkd, ClpP, MESR4, APP-BP1, Hers, CG42374, CG13917, chif, Grip84, Hph, Hr39, CG11857, Srp54, Tango6, lncRNA:CR44078, CG44000, su(sable), CG8520,
mRpL22, Prosbeta7, JMJD7, robo1, l(2)05287, hiw, pre-mod(mdg4)-AD, CG14764, CG2611, botv, px, MED22, SuUR, CG4502, hob, CG1463, Hira, fs(2)ltoPP43, Cdc6, eIF4E1, Spn88Eb, Coq4, Nca, CG4896, Uev1A,
CG5033, hrm, emb, CG14710, Ptp69D, CG3408, CG11141, Ufd1, Rab23, Fbxl4, pcs, CG7747, CG31125, CG1105, asRNA:CR44962, Frl, Rab2, HINT1, CG10467, p47, Spt5, S1P, Pp2C1, Uhg3, Fak,
RpL27, dco, gig, FBgn0267727, fz4, mRpL35, BuGZ, snoRNA:Or-CD11a, CG7101, Droj2, PIG-N, CG6686, RhoGAP15B, l(3)87Df, CG6470, Dsor1, Arc42, Nhe3, CG15208, FBgn0035707, Mov10, asRNA:CR45874, Mef2, esc, Pfdn6,
Sfmbt, Pect, sky, Tim9a, mrj, RpS21, Prx2, CG6420, Tsc1, GstO1, Lrch, Jasper, barr, Evi5, Sps1, Csk, Taf9, CG10055, Rab8, Nufip, peng, mRpS23, Ttc19, Irc, ND-B15,
Bmcp, pum, CG3045, CtBP, mus301, Rpt2, CG31229, PGAP5, CG14767, CG44088, RpS27A, lap, l(2)k01209, Asx, CG4455, CG31021, CG11398, rhea, iPLA2-VIA, Cdk2, Nelf-A, Nop60B, PIG-M, EMC3, lute,
CG32264, wac, l(2)05714, lace, CG13398, CG8677, Syx7, Pp1alpha-96A, CG15528, lin, FBgn0086082, CG11122, CG17186, CG17202, CG12237, PpD3, fzy, eIF1, Axud1, if, SMC6, CG4645, sicily, Usf, scra,
Acn, eff, Buffy, heph, CG12194, FBgn0058178, Caf1-180, CR45315, CG12112, porin, Prosbeta2R2, pkaap, Bsg, Doa, CG10984, ThrRS, spen, lncRNA:CR44392, Usp32, Ogdh, CG12155, CG7556, CG33679, Lztr1, CG33111,
TyrRS, Ntf-2, hyd, RluA-2, HIPP1, ND-42, rngo, CG4049, MCU, CG13531, CG14683, Tab2, plx, Sf3b6, Dlic, Irp-1B, Herc4, Setx, Map205, polo, Iswi, HP5, shi, Kdm5, CG17233,
CG4041, CG10874, CdGAPr, CG14244, snoRNA:Or-CD8, HtrA2, Nup37, VhaM9.7-b, RpL9, Aptx, Rala, Sec3, Art1, RpL7-like, spict, SMC2, CG9084, Neos, G9a, CG3104, deltaCOP, woc, CG4318, CG12010, CG8814,
Bap170, Pdhb, THADA, Caper, Men-b, TM9SF2, CG5674, Uch-L5, CG9205, lncRNA:CR45212, ppl, Pten, kuz, CG2006, CG9630, SsRbeta, Fatp1, CG11596, TTLL4A, Isha, Mcr, CG33095, CG4294, pre-mod(mdg4)-X, wake,
CG4452, HSPC300, FucT6, HDAC6, zf30C, CG31955, Rab40, Pof, Pka-C3, snoRNA:Psi18S-1275, TfIIS, mRpL42, Rab10, rho-7, Cks85A, CG7639, FBgn0038639, ND-SGDH, Gint3, CG4572, CG10616, FoxK, CG3226, qkr58E-1, amx,
regucalcin, pre-mod(mdg4)-W, FBgn0033356, CG1943, Cortactin, CG45086, M6, Gug, r-l, Psi, lncRNA:CR44517, CG10466, cpa, r, vlc, PGAP1, CR15345, Lhr, CG6583, prod, CG14232, C3G, Pp2B-14D, Naxe, mRpS11,
Pgam5, SecS, Atg18b, snoRNA:Or-CD11c, Wdr33, Ide, CG17249, P5CDh1, LSm7, cact, HnRNP-K, tra, CG1637, Rpt3, Sec22, RpS29, Sec61alpha, Prosalpha7, CG42496, Chrac-16, Rcd-1, atms, PGRP-LD, Pi3K92E, ncm,
MED16, Rpp20, CG10979, GatB, Vha26, CG1440, CG11052, ash1, Cdc7, CG5913, CG4282, Set, CG3505, snoRNA:Me28S-C2645c, CG1309, Ire1, CkIIbeta, CG5543, SmF, CG4239, mge, RhoGAP71E, CG8132, RtGEF, CG11307,
Bap55, Pgant1, nsl1, Ptp61F, CG15117, CG43367, Catsup, mam, Rab39, CG10555, Cog4, Ulp1, p23, Naprt, Ubr1, CG7646, Larp4B, CG4853, CG30096, CG31626, PrBP, CG4806, Sym, CG42381, CG9030,
CG33158, CG11699, CG32767, CG11456, Rab30, Klc, CSN3, Bx, La, Rpn11, Mic26-27, CG3253, Ocrl, scaRNA:MeU5-G38, Afti, Cpsf160, CG12091, goe, Arpc4, MESK2, dmpd, Hrd3, Tctp, pix, cyr,
Nab2
